Organism: Danio rerio
Source: FishEnrichr
Each entry lists genes annotated to a Gene Ontology biological process.

flagellated sperm motility (GO:0030317): tekt1, tekt2, tekt3, mettl3, tekt4, inpp5b, drc4
actin filament depolymerization (GO:0030042): mical3b, mical2b, twf2b, twf2, mical1, twf1b, mical3a, wdr1
regulation of transcription from RNA polymerase I promoter (GO:0006356): dhx33, ddx11, rasl11a, heatr1, phf8
T cell chemotaxis (GO:0010818): LOC567656, cxcl20, gpr183a, cxcl11.7, LOC100334604
mitochondrial calcium ion homeostasis (GO:0051560): mcur1, micu1, smdt1b, letm1, mcu
endothelial cell fate specification (GO:0060847): mespbb, tcf7l1a, mespaa, mespba, tcf7l1b
positive regulation of myoblast fusion (GO:1901741): myog, ripor2, mapk14a, mapk14b, myod1, myf6, myf5
triglyceride homeostasis (GO:0070328): si:dkey-7f3, zgc:162608, yy1b, apoa4a, apoa4b, pparg
tie1: erbb4b, csf1rb, csf1ra, met
phagolysosome assembly (GO:0001845): rab14, atp6v0a1a, rab7a, rab7b, rab14l, tmem175, zgc:100918, si:dkey-13a21
positive regulation of ubiquitin-protein transferase activity (GO:0051443): dcun1d2b, dcun1d2a, dcun1d3, ube2s, ube2nb, dcun1d1, dcun1d4, dcun1d5
N-terminal protein amino acid modification (GO:0031365): pdf, ntmt2, naa40, naa50, naa35, ntmt1
positive regulation of myeloid cell differentiation (GO:0045639): stat5a, ddx46, lpar3, csf3a, csf3b
regulation of microtubule polymerization (GO:0031113): camsap1b, ift54, inpp5jb, cdkn1bb, clip1a, cyp11a1.1, cdkn1ba
vascular endothelial growth factor signaling pathway (GO:0038084): vegfab, pgfb, vegfbb, vegfaa, vegfba, vegfc, vegfd, ccbe1
negative regulation of autophagy (GO:0010507): dap, cptp, hs1bp3, vps11, dap1b, sirt2
poly(A)+ mRNA export from nucleus (GO:0016973): gle1, zc3h3, zc3h11a, nxf1a, nup93, nxf1b, pcid2, eny2
protein targeting to peroxisome (GO:0006625): pex6, pex10, agxtb, pex1, lonp2, pex12
regulation of cell migration involved in sprouting angiogenesis (GO:0090049): prkcz, zap70, syk, nrp1a, mt2, cdc42, reck
negative regulation of cell division (GO:0051782): e2f8, blm, e2f7, aurkb, tp53, chmp4bb
regulation of photoreceptor cell differentiation (GO:0046532): cdh4, cdh2, id2a, dlx2a, dlx1a
energy reserve metabolic process (GO:0006112): mc4r, mrap2a, mrap2b, lepb, lepa, ugp2b, ugp2a
catecholamine catabolic process (GO:0042424): moxd1, tomt, dbh, comtb, comta, moxd1l
embryonic medial fin morphogenesis (GO:0035122): bmp4, acvr1l, fbln1, tll1, prp, hmcn2
cristae formation (GO:0042407): chchd6a, si:ch1073-174d20, uqcc3, afg3l2, samm50l, dnajc11a, si:dkey-78l4, samm50
retrograde transport, endosome to plasma membrane (GO:1990126): snx17, clstn1, snx27a, snx27b, ankrd27
positive regulation of neural precursor cell proliferation (GO:2000179): si:dkey-204f11, gng5, dct, gper1, nes, si:ch211-286b5
negative regulation of translational initiation (GO:0045947): eif4ebp1, gra, ybx1, eif4ebp3l, eif4ebp3, eif4ebp2
peptidyl-lysine trimethylation (GO:0018023): si:ch211-269m15, wdr82, setd3, setd4, etfbkmt, cskmt
lipoprotein biosynthetic process (GO:0042158): mttp, porcn, LOC100332293, wipi2, wdr45, wipi1, wdr45b, atg10
regulation of neuronal synaptic plasticity (GO:0048168): nptx2b, sypa, shisa9a, shisa8b, shisa9b, shisa7b, rab5ab
regulation of establishment or maintenance of cell polarity (GO:0032878): ripor2, cdh5, shtn1, llgl2, rac2, rack1, llgl1
female gamete generation (GO:0007292): hormad1, mei4, msh5, trip13, nanos3
cellular response to pH (GO:0071467): asic1a, nupr1b, impact, asic1c, hvcn1, asic1b
removal of superoxide radicals (GO:0019430): ccs, sod2, sod1, sod3a, sod3b
cortisol metabolic process (GO:0034650): cyp11c1, hsd11b2, fdx1b, cyp11a1.1, cyp11a1.2
ventricular cardiac muscle cell differentiation (GO:0055012): fgf8a, tomm70, opa1, myl7, cmlc1, bmp2b
regulation of non-canonical Wnt signaling pathway (GO:2000050): znrf3, prdm5, rnf213b, tpbg1b, adgra3, wnt5b, rgs3a, rspo3
muscle organ morphogenesis (GO:0048644): dpf3, dysf, lurap1, fbxo32, blzf1, cemip2, arhgef28a, myo18ab
negative regulation of cytoplasmic translation (GO:2000766): cpeb1a, cpeb2, cpeb1b, rbm24a, cpeb4a, cpeb3

Collection: GO Biological Process 2018
